Organism: Homo sapiens
Source: ChEA3, ARCHS4 co-expression library
Content: the 300 genes whose expression follows the factor's most closely across public RNA-seq samples

Co-expressed genes (300):
CA5A, FAM221A, ZNF793, ZBTB8A, SLC35E3, ZNF556, TSLIG3C, RPS6KA5, NPFFR1, WTIP, CCDC122, AP4S1, ZNF506, TRIM72, ZNF713, MCF2L2, HERC2P8, HERC2P5, ZNF554, GEMIN6, MPV17L, ZNF26, ZNF891, KIR3DX1, NMNAT1,
PCDHA4, TLCD2, LRRC57, CNKSR3, HNRNPA1P54, ZNF445, TCF23, TRIM73, METTL21A, HCAR1, C5AR2, ACBD7, ZNF8, PCDHB1, GTF2IRD2, PKD1L2, SHISA9, MORN3, OLA1P3, ZNF665, TMEM212, CYSLTR1, ZNF70, ORC4, WDPCP,
BCAS4, OPHN1, ADAMTSL3, ZNF774, TCEANC2, TMEM266, ASB3, RILPL1, OR7D2, ACOT11, SLC9A4, OPA3, SPIRE2, PGBD4, IZUMO2, ZNF850, HTN1, MGAT4C, SLC25A16, GABPB2, FAM228B, ABCC9, TMEM192, ZNF716, RBM22P2,
ZNF431, ZNF383, KPNA5, XKR9, C2CD3, HELB, CFAP69, ZNF382, SH2D3A, CLN3, PPP5D1P, MOGAT3, KIF6, CATSPERG, ATP1A4, XPNPEP3, MRPS17P1, AP1M1, CNR2, ZNF785, ZNF674, ZNF320, CCDC125, PSPN, ADGRD2,
TOGARAM2, SLC27A5, AGO3, HINFP, TCAF2, NUGGC, ZKSCAN3, MTO1, PDZD7, FAM227A, SPATA6L, MYLK3, SLC14A2, TMEM213, CFAP92, RASGRP3, SCLY, LINC02210, RNFT2, ASPA, USP8, ZNF843, PCDHGA6, TSPAN10, DAPK2,
TTC7B, GALR1, WFDC1, PDE11A, PDE4C, FBXO48, SLC26A8, SLC25A45, P2RX5-TAX1BP3, ADAMTS4, CLN5, INTU, DISP2, ODF2L, METTL2B, PRR19, SCAND2P, ABCA9, CCNB3P1, CYB5R5, RPAP2, PXMP4, HYKK, OR7E94P, EFCAB12,
GK5, TERB1, RDH13, ZNF829, FRK, PDCD6IPP2, ORC6, DAND5, ZBTB25, CCDC30, EBPL, ZNF562, INO80C, DMAC2L, SLC36A2, PEX26, NEK5, KCTD19, IDO2, MPLKIP, CFAP54, AFMID, OLA1P2, SPINK9, MARVELD3,
PLA2G4C, MIPOL1, TMEM105, REXO1L1P, OPRD1, F2RL3, ZDHHC24, FOXL2NB, SHOX, USHBP1, XKR4, UBXN2A, NDUFV3, SPRYD4, RHBG, TBC1D8B, ZNF844, SULT1B1, NOS1, GTF2IP7, EFCAB11, KIAA1328, CEACAM22P, CHRNA7, FGF13,
CDKL5, BTBD7P1, STPG1, ZNF726, L2HGDH, ASTN2, PCSK7, ZNF527, GNRHR2, ALG14, SLC52A1, CFAP74, FSIP2, CACNA1A, SPC25, GSTO2, CA5B, KCNG4, STMND1, PCDHA9, U2AF2, TFAP4, MANSC1, GLB1L3, PAAF1,
ZBTB3, PLEKHD1, GRAMD4P3, BNIP3P28, ZNF490, ZNF37BP, ZNF273, ZNF557, KCNV1, IFT22, RPP14, RAD51D, ZNF519, GANAB, ANKS4B, ZNF670-ZNF695, ZNF99, SLC60A2, CYP27C1, GPR137C, RPS6P20, RASEF, IHO1, ELOCP33, AMD1P4,
ORAI2, TMEM182, TAF8, WHAMMP3, KCNE4, LRRC36, TMEM68, SPACA6, CYP3A43, LRRC74B, ZNF101, ISY1-RAB43, NEDD4, CEP43, TRMT9B, ZNF766, PTGES3L, LYPD5, KCNB1, KLHL33, GADL1, ZNF471, GLIPR1L2, DNAL1, SLC28A2,
TSSC2, ZNF396, BCL2L15, LHFPL5, ZNF333, GDPGP1, SFXN2, LRRD1, APH1A, FAM177A1, SLFN12L, ATP10B, LRTOMT, MAS1, POLN, ABHD1, EYS, NSRP1, POLR2J3, SZRD1, SFT2D2, YIPF4, ZC3H8, TRIM41, IRGQ

Transcription factor: ZBTB8B (zinc finger and BTB domain containing 8B)
